Organism: Mus musculus
Source: Gene Ontology annotations
Aspect: biological process
Evidence codes: ISO sequence orthology

Genes annotated directly (1):
- Sptlc3 (serine palmitoyltransferase, long chain base subunit 3): acts upstream of or within, ISO

Further genes annotated to more specific terms (15):
Acer3 Sptlc1 Agk Sptlc2 Acer1 Acer2 Sphk1 Gm6993 Abca2 Sphk2 Asah2 Sptssb Asah1 Sptssa Gba1

GO term: sphingoid biosynthetic process
The chemical reactions and pathways resulting in the formation of sphingoids, any of a class of compounds comprising sphinganine and its homologues and stereoisomers, and derivatives of these compounds.
Identifier: GO:0046520
Synonyms: sphingoid anabolism; sphingoid biosynthesis; sphingoid formation; sphingoid synthesis
Parent terms: is a sphingolipid biosynthetic process; is a sphingoid metabolic process
Child terms with annotated genes: sphinganine biosynthetic process (2); sphingosine biosynthetic process (16); phytosphingosine biosynthetic process (1)
